Organism: Homo sapiens
Source: DisGeNET, curated associations
Class: Neoplastic Process

Associated genes (26):
- IDH2 (isocitrate dehydrogenase (NADP(+)) 2): score 0.31; ORPHANET; 6 papers
- ACVR1 (activin A receptor type 1): score 0.30; CTD; 1 papers
- AR (androgen receptor): score 0.30; CTD; 1 papers
- BRAF (B-Raf proto-oncogene, serine/threonine kinase): score 0.30; CTD; 1 papers
- ESR1 (estrogen receptor 1): score 0.30; CTD; 1 papers
- ESR2 (estrogen receptor 2): score 0.30; CTD; 1 papers
- FGFR1 (fibroblast growth factor receptor 1): score 0.30; CTD; 1 papers
- HGF (hepatocyte growth factor): score 0.30; CTD; 1 papers
- HIF1A (hypoxia inducible factor 1 subunit alpha): score 0.30; CTD; 1 papers
- KRAS (KRas proto-oncogene, GTPase): score 0.30; CTD; 1 papers
- MET (MET proto-oncogene, receptor tyrosine kinase): score 0.30; CTD; 1 papers
- MMP3 (matrix metallopeptidase 3): score 0.30; CTD; 1 papers
- MMP9 (matrix metallopeptidase 9): score 0.30; CTD; 1 papers
- NF1 (neurofibromin 1): score 0.30; CTD; 2 papers
- NOTCH1 (notch receptor 1): score 0.30; CTD; 1 papers
- NOTCH2 (notch receptor 2): score 0.30; CTD; 1 papers
- NTRK2 (neurotrophic receptor tyrosine kinase 2): score 0.30; CTD; 1 papers
- PTPN11 (protein tyrosine phosphatase non-receptor type 11): score 0.30; CTD; 1 papers
- NCOA3 (nuclear receptor coactivator 3): score 0.30; CTD; 1 papers
- LATS1 (large tumor suppressor kinase 1): score 0.30; CTD; 1 papers
- NDRG1 (N-myc downstream regulated 1): score 0.30; CTD; 1 papers
- DLL3 (delta like canonical Notch ligand 3): score 0.30; CTD; 1 papers
- HEY1 (hes related family bHLH transcription factor with YRPW motif 1): score 0.30; CTD; 1 papers
- HEY2 (hes related family bHLH transcription factor with YRPW motif 2): score 0.30; CTD; 1 papers
- LATS2 (large tumor suppressor kinase 2): score 0.30; CTD; 1 papers
- KIAA1549 (KIAA1549): score 0.30; CTD; 1 papers

Disease: Gemistocytic astrocytoma
UMLS: C0334581
